GO term: phosphatidylcholine-sterol O-acyltransferase activity
Species: Mus musculus
Database: Gene Ontology annotations
Description: Catalysis of the reaction: phosphatidylcholine + a sterol = a sterol ester + 1-acylglycerophosphocholine.
Identifier: GO:0004607
Parent terms: is a acyltransferase activity, transferring groups other than amino-acyl groups
Aspect: molecular function
Evidence codes: EXP inferred from experiment; IBA biological aspect of ancestor; IDA direct assay; IEA electronic annotation; ISO sequence orthology

Genes annotated directly (1):
- Lcat (lecithin cholesterol acyltransferase): enables, IDA PMID:10549415; EXP PMID:15654758; IDA PMID:16245952; EXP PMID:19065001; 6 more
